Organism: Homo sapiens
Source: TargetScanHuman 8.0
Method: default predictions from seed matches in 3' UTRs; a lower score predicts stronger repression

Cumulative weighted context++ score -0.4 or lower (17):
- ANKRD65 (ankyrin repeat domain 65)
- E2F2 (E2F transcription factor 2)
- ERG28 (ergosterol biosynthesis 28 homolog)
- GPR173 (G protein-coupled receptor 173)
- GPR39 (G protein-coupled receptor 39)
- HDC (histidine decarboxylase)
- KCNC4 (potassium voltage-gated channel subfamily C member 4)
- OXER1 (oxoeicosanoid receptor 1)
- PARS2 (prolyl-tRNA synthetase 2, mitochondrial)
- PGS1 (phosphatidylglycerophosphate synthase 1)
- RP11-422N16.3
- SLC43A1 (solute carrier family 43 member 1)
- SOX4 (SRY-box transcription factor 4)
- TFDP1 (transcription factor Dp-1)
- TMEM51 (transmembrane protein 51)
- VXN (vexin)
- WASL (WASP like actin nucleation promoting factor)

Score from -0.4 to -0.2 (58):
ANKRD52 BMP8A BUB3 CCDC9B CDC50A CEP20 CEP41 CISH CRY2 CXCR5 DDI2 DLST DPYSL3 FAM169A FAM222B FASLG GINS2 HMG20A INO80 ITGA10 JAG1 KCNK5 KCNMB4 KDM2A KLF12
KLF5 LRRN1 MFSD6 MICAL3 MRM2 MYOG NAGA NBR1 NCOA2 NFAM1 NHEJ1 NXF1 PITPNA POU2F2 PWWP2A QTRT2 RBM24 ROCK1 RP11-770J1.4 STK24 STK35 TCEANC2 TENM2 TERF2 TIFAB
TNFSF15 TRIM44 TRIM71 TSKU TWIST1 UBXN2B USP27X WSCD1

Score weaker than -0.2, or not scored (132):
- ABCA10 (ATP binding cassette subfamily A member 10)
- AFF1 (ALF transcription elongation factor 1)
- AGO1 (argonaute RISC component 1)
- AIFM2 (AIF family member 2, ferroptosis suppressor)
- AKT3 (AKT serine/threonine kinase 3)
- ARMC8 (armadillo repeat containing 8)
- ASB6 (ankyrin repeat and SOCS box containing 6)
- BZW1 (basic leucine zipper and W2 domains 1)
- CBLN3 (cerebellin 3 precursor)
- CBX5 (chromobox 5)
- CD180 (CD180 molecule)
- CDC27 (cell division cycle 27)
- CENPO (centromere protein O)
- CFL2 (cofilin 2)
- CNNM1 (cyclin and CBS domain divalent metal cation transport mediator 1)
- CNTN2 (contactin 2)
- CRIM1 (cysteine rich transmembrane BMP regulator 1)
- CTIF (cap binding complex dependent translation initiation factor)
- CYB561 (cytochrome b561)
- DBNL (drebrin like)
- DLGAP4 (DLG associated protein 4)
- DNAJC16 (DnaJ heat shock protein family (Hsp40) member C16)
- DPY19L1 (dpy-19 like C-mannosyltransferase 1)
- DPYSL5 (dihydropyrimidinase like 5)
- DRC8 (dynein regulatory complex subunit 8)
- DRC9 (dynein regulatory complex subunit 9)
- ELMOD3 (ELMO domain containing 3)
- FANCA (FA complementation group A)
- FGF2 (fibroblast growth factor 2)
- FLNB (filamin B)
- FOXP2 (forkhead box P2)
- GBX2 (gastrulation brain homeobox 2)
- GFRA1 (GDNF family receptor alpha 1)
- GLYCTK (glycerate kinase)
- HAP1 (huntingtin associated protein 1)
- HECW2 (HECT, C2 and WW domain containing E3 ubiquitin protein ligase 2)
- HNRNPA0 (heterogeneous nuclear ribonucleoprotein A0)
- HNRNPF (heterogeneous nuclear ribonucleoprotein F)
- HNRNPUL1 (heterogeneous nuclear ribonucleoprotein U like 1)
- HOXA13 (homeobox A13)
- HSPA4 (heat shock protein family A (Hsp70) member 4)
- HSPA4L (heat shock protein family A (Hsp70) member 4 like)
- IGDCC4 (immunoglobulin superfamily DCC subclass member 4)
- IGFBP5 (insulin like growth factor binding protein 5)
- IL13RA1 (interleukin 13 receptor subunit alpha 1)
- INF2 (inverted formin 2)
- IRS4 (insulin receptor substrate 4)
- IRX5 (iroquois homeobox 5)
- ITGA9 (integrin subunit alpha 9)
- ITPKC (inositol-trisphosphate 3-kinase C)
- KANSL1L (KAT8 regulatory NSL complex subunit 1 like)
- KIAA1755 (KIAA1755)
- KLF10 (KLF transcription factor 10)
- LGSN (lengsin, lens protein with glutamine synthetase domain)
- LHX4 (LIM homeobox 4)
- LINC01554 (long independently transcribed non-coding RNA 1554)
- MARVELD1 (MARVEL domain containing 1)
- MBNL1 (muscleblind like splicing regulator 1)
- MELTF (melanotransferrin)
- MFGE8 (milk fat globule EGF and factor V/VIII domain containing)
- MGAT5 (alpha-1,6-mannosylglycoprotein 6-beta-N-acetylglucosaminyltransferase)
- MRPL17 (mitochondrial ribosomal protein L17)
- MTMR3 (myotubularin related protein 3)
- NDUFB9 (NADH:ubiquinone oxidoreductase subunit B9)
- NELL2 (neural EGFL like 2)
- NR6A1 (nuclear receptor subfamily 6 group A member 1)
- NSUN5 (NOP2/Sun RNA methyltransferase 5)
- ONECUT3 (one cut homeobox 3)
- OSR1 (odd-skipped related transcription factor 1)
- PAK4 (p21 (RAC1) activated kinase 4)
- PAX8 (paired box 8)
- PCGF3 (polycomb group ring finger 3)
- PDE3B (phosphodiesterase 3B)
- PDGFRA (platelet derived growth factor receptor alpha)
- PDK3 (pyruvate dehydrogenase kinase 3)
- PHKA2 (phosphorylase kinase regulatory subunit alpha 2)
- PIP4K2B (phosphatidylinositol-5-phosphate 4-kinase type 2 beta)
- PLAGL2 (PLAG1 like zinc finger 2)
- PLXNB2 (plexin B2)
- POMT2 (protein O-mannosyltransferase 2)
- PPM1A (protein phosphatase, Mg2+/Mn2+ dependent 1A)
- PPTC7 (protein phosphatase targeting COQ7)
- PRP4K (pre-mRNA processing factor kinase PRP4K)
- PTPRJ (protein tyrosine phosphatase receptor type J)
- RAB30 (RAB30, member RAS oncogene family)
- RABEP2 (rabaptin, RAB GTPase binding effector protein 2)
- RBM28 (RNA binding motif protein 28)
- RNF214 (ring finger protein 214)
- RORB (RAR related orphan receptor B)
- RPL9 (ribosomal protein L9)
- RPS21 (ribosomal protein S21)
- RRP8 (ribosomal RNA processing 8)
- RTL5 (retrotransposon Gag like 5)
- SELENON (selenoprotein N)
- SEMA4C (semaphorin 4C)
- SERTAD4 (SERTA domain containing 4)
- SETD3 (SET domain containing 3, actin N3(tau)-histidine methyltransferase)
- SGSM2 (small G protein signaling modulator 2)
- SIX1 (SIX homeobox 1)
- SLC25A11 (solute carrier family 25 member 11)
- SLC29A1 (solute carrier family 29 member 1 (Augustine blood group))
- SMAD4 (SMAD family member 4)
- SMARCC2 (SWI/SNF related BAF chromatin remodeling complex subunit C2)
- SMC1A (structural maintenance of chromosomes 1A)
- SNAP25 (synaptosome associated protein 25)
- SNX11 (sorting nexin 11)
- SPPL3 (signal peptide peptidase like 3)
- SRGAP3 (SLIT-ROBO Rho GTPase activating protein 3)
- ST8SIA2 (ST8 alpha-N-acetyl-neuraminide alpha-2,8-sialyltransferase 2)
- SUZ12 (SUZ12 polycomb repressive complex 2 subunit)
- TAF10 (TATA-box binding protein associated factor 10)
- THBD (thrombomodulin)
- TMED7-TICAM2 (TMED7-TICAM2 readthrough)
- TMEM151B (transmembrane protein 151B)
- TNIK (TRAF2 and NCK interacting kinase)
- TNMD (tenomodulin)
- TTF2 (transcription termination factor 2)
- UBXN7 (UBX domain protein 7)
- UPF2 (UPF2 regulator of nonsense mediated mRNA decay)
- URI1 (URI1 prefoldin like chaperone)
- USH1G (USH1 protein network component sans)
- VPS53 (VPS53 subunit of GARP complex)
- VTI1A (vesicle transport through interaction with t-SNAREs 1A)
- WIZ (WIZ zinc finger)
- WWC1 (WW and C2 domain containing 1)
- YAF2 (YY1 associated factor 2)
- ZBTB20 (zinc finger and BTB domain containing 20)
- ZDHHC18 (zDHHC palmitoyltransferase 18)
- ZFAND5 (zinc finger AN1-type containing 5)
- ZG16 (zymogen granule protein 16)
- ZNF148 (zinc finger protein 148)
- ZNF207 (zinc finger protein 207)

microRNA family: miR-214-5p (seed GCCUGUC)
Members: hsa-miR-214-5p UGCCUGUCUACACUUGCUGUGC
